DBR1
Homo sapiens, Harmonizome dataset Pathway Commons Protein-Protein Interactions

debranching RNA lariats 1. The protein encoded by this gene is an RNA lariat debranching enzyme that hydrolyzes 2'-5' prime branched phosphodiester bonds. The encoded protein specifically targets the bonds at the branch point of excised lariat intron RNA, converting them to linear molecules that are then degraded. This protein may also be involved in retroviral replication. [provided by RefSeq, Nov 2011] (NCBI Entrez Gene Database, 51163)

Link: http://www.ncbi.nlm.nih.gov/gene/51163
Set type: interacting protein
Association: protein-protein associations from low-throughput or high-throughput protein-protein interaction data
Measurement: association by data aggregation

Genes (713):
MRPS9, DDX54, SSBP1, SUPT4H1, SND1, BACH1, PRMT1, CTNNB1, KHDRBS1, FUBP3, POLR1A, MRPS31, TARS2, HMGB3, MPG, SNX24, CNBP, RPL31, PBXIP1, POLR2D, ADD3, RPS21, MYBBP1A, GTPBP10, MRPS12,
POLR2B, RPLP2, POLR3A, HNRNPF, SDAD1, SEPTIN7, RSL1D1, RNMT, LSM1, GAPDH, MOGS, GTF2I, YWHAE, DDX23, CTNND1, CCAR1, LONP1, HNRNPC, HLA-A, SPATS2L, SUSD1, ASF1B, ACOT9, MRPS35, RPS17,
ANO5, AKAP8, GTF2E1, PLEC, EIF3F, PUS1, TBL2, G3BP2, CKAP5, DCXR, CNP, EIF2S1, SREK1, CRYBG1, TMPO, ZC3H4, PES1, CPSF3, RPL19, NXF1, SPRR1A, CCT5, MET, DDX18, ASF1A,
ILF2, TRIM28, CTNNA2, YTHDF3, S100A10, HNRNPA1, MTDH, RFC4, EIF3E, RPL18, SEC16A, ABT1, NUCLEOLIN, ERBB2, PLOD3, GRWD1, TSLIG2, RFC1, POP4, RPL22, PRP4K, LUC7L2, SEPTIN9, HSPA5, ZC3H15,
NELL1, IGF2BP2, RPL26, HNRNPUL1, DDX42, TIA1, HSPA8, RPL32, CCT4, DHX16, RPL26L1, EIF3I, RFC3, AHNAK, SF3B4, PRRC2A, RPL4, AUH, SCAF4, RPL6, ITGB4, PEG10, HS2ST1, HNRNPA2B1, EPB41L2,
RAMAC, RPS6, ATP2B4, TP53, PRPF6, LRRC59, PIP4K2A, MCM4, DHX38, RPS10, SYNE1, EXOSC4, NSRP1, POLD1, NSUN2, NFATC2IP, RPS29, ZNF618, SYMPK, HNRNPD, CSNK1E, TXN, PEG3, IGF2BP1, YWHAQ,
RFC5, NUDT21, NOP53, LAD1, HARS2, COL17A1, RPA1, TARDBP, LDHA, ARHGEF2, RBM3, KPNB1, SHMT2, TIAL1, HARS1, THRAP3, RUVBL1, HNRNPUL2, CSTF1, POLR1C, CTNNA1, IMPDH2, CIRBP, GSTT1, PUS7L,
TSLIG3A, RBM26, MRPS14, EMG1, LSM4, DDX3Y, FXR1, THUMPD1, RPS3A, ERH, SRSF2, RBM12, RPL24, PHF3, ZNF787, RPL8, SACK1G, MRPS28, DYNLL1, SRSF9, FAM120A, SRSF4, NARS1, IQGAP1, RASAL3,
DDX55, EEF1E1, MSH3, FMR1, LARS1, MARS1, RPS11, TJP2, HPSE, GTPBP1, RCC1, CDC42, RPS4X, POP1, CANX, SRSF5, SERAC1, CHTF18, CCT6A, RPS27, RPS28, HMMR, PRKDC, PHLDA1, BYSL,
NELFCD, LSM12, RTCA, VPS13A, ZFP91, SUPT5H, EIF5B, COLGALT1, KCNAB2, IGF2BP3, H1-4, PSPC1, RPS2, BCLAF1, METTL1, USP34, MARCKS, ARMC8, RECQL, MRPS18B, NUDT16, RARS1, PGD, KIF2A, CMYA5,
SF3A1, SLIRP, SF3A3, XRCC1, DDX46, LDHB, RPS9, ACLY, DPY30, NMT1, ALYREF, FIP1L1, SF3B2, CWF19L1, NOA1, RPS14, TRA2B, CPSF1, ZCCHC8, EGFR, RPN1, BAG3, RFC2, POLRMT, VARS2,
EXOSC6, ANXA1, LIG3, PTCD1, DDX56, MCM3, ATP5F1C, TRMT61B, SFPQ, APOB, SFN, AIMP2, SNRPD2, ASCC3, GUF1, RPS15A, RPS23, PRPF8, DDX1, POLD2, MARK3, PNO1, TFAM, APEX1, LRPPRC,
RPL17, SNRNP200, SNRPE, TUBB, XRCC5, ATIC, NAT10, POLR2E, TCP1, RAVER1, H1-3, ELAVL1, TOP1, HNRNPA0, MPO, TRMT2A, LSM2, EPRS1, HKDC1, EIF4E, DDX39B, PTBP1, LARP1, PTCD3, TUBA1C,
RXRB, MARK2, NME1, MRPS18C, NUFIP2, ABCF1, SRSF3, DIS3, XRCC6, MRPS34, POLR3C, TMEM109, XRN2, SNRPA1, PUF60, EPM2AIP1, PPP1R10, RPP30, HADHA, SMARCAL1, RPS26, AIMP1, DHX8, CSNK2B, CHCHD1,
ZCCHC3, KARS1, EHHADH, NUSAP1, RPL7A, MSH6, DKC1, ATP5F1A, HNRNPAB, MZT2B, POLR2H, IFI16, PTBP3, CPSF2, YBX1, CKAP4, CCDC124, RNASEH1, MAP4K4, RPL10, RPL23, CSNK1D, NONO, KHSRP, ZRANB2,
EIF3B, LYZ, NOP9, LSM6, NOC4L, GEMIN5, SNRPD1, LSM3, WDR6, GAR1, UNC45A, SCAF11, RPS26P11, PRPF31, LARP1B, POLDIP3, PPP1CA, SF3B1, COBLL1, SUB1, PCBP1, SNRNP70, UBA52, RBM39, TMEM214,
FASTKD2, CAMK2G, PPIG, USP7, CSTA, NOP56, MZT2A, KCNAB1, DDX47, HSPA1B, MARCKSL1, RPS8, G3BP1, SF3B5, MAP1S, CLPB, TFB2M, HSPB1, PLK1, UBC, ASCC2, TRMT112, SACK1D, CAVIN1, USP39,
LSM14B, EIF4B, SLC7A5, SYNCRIP, RPL23A, A1CF, EWSR1, PRPF4, NAA38, STRAP, MRPS2, NELFB, ERI1, MCM5, RBM42, HSDL2, ATXN2L, MTREX, RPL36A, MAP4, CHERP, AP2A1, TSLIG3B, EIF2S3, QARS,
GRB7, HMGB2, RPS25, SRRT, LUC7L3, DUS3L, FARP1, ALKBH5, RPS18, PABPC4, HADHB, SRP9, ARRB1, MSH2, TFPI, AP1B1, C1QBP, FEN1, CAND1, RPSA, DDX5, GTF2B, AP2B1, H3-3A, PNN,
SNRPA, AP2M1, CPSF7, KCTD12, GFAP, TOE1, ACACA, SACK1H, H4C6, EML4, RPS4Y1, RPL5, C19orf53, RBM10, RPS12, ESF1, U2AF1, SLC1A3, LARP4B, RTCB, RBMX, ZC3HAV1, EIF4H, CDC5L, DHX9,
UHRF1, ANXA2, PDF, RPS4Y2, RPL15, RPS7, PRRC2C, RPS3, HNRNPH3, POLR2A, HEXIM2, CCT2, FBL, LUC7L, EIF3D, CAPRIN1, PRPF19, CFAP410, HNRNPU, H2AC1, H1-2, EFTUD2, CSNK1A1, ATAD3A, LSM7,
CCT3, SUPV3L1, SMARCC1, MRPS27, BUD31, HNRNPH1, BUD23, AP2S1, SF3B3, DHX15, PABPC1, DDX17, TRMT6, TRIM29, EIF3A, CSDE1, NPLOC4, LARP4, POLR3D, SOX15, SNRPC, FUBP1, SART1, GTF2E2, PNPLA6,
FHOD1, PTPRF, TOX4, EPB41, ADD1, HSPA9, HNRNPLL, U2AF2, TSN, HNRNPA3, SNRPD3, PCBP2, SRSF7, TRMT61A, ME2, MED1, USP10, NELFA, SRPRB, CSTF3, DDX21, DECR1, SGPL1, HDLBP, SRP14,
SEC13, HEXIM1, XAB2, RBM15, RBM4, RASAL2, BAIAP2, POP5, SSB, PLOD1, TSR1, SMU1, SACK1B, AQR, NARS2, NME2, SNX22, RPS15, POLD3, DAZAP1, RPL3, DTYMK, RBM25, LRRC47, POLR2C,
ISY1, RPL27A, RPP38, MATR3, HSD17B4, EXOSC5, HNF4A, RRP12, NOLC1, IMP3, CELF2, HNRNPL, DYNLL2, MICU1, DNAH1, PTPRD, TAF15, CPSF6, RPS24, DDX3X, IK, RBM27, SEC31B, NOB1, UBAP2L,
SERPINB4, ATP2A2, H1-10, HMGB1, EIF4G1, IARS1, API5, PABPN1, POLG2, DNAJC9, DARS1, EIF2S2, CSTF2, KIFC1, MRPL11, NOP16, DHRS2, RARS2, MRPS7, HNRNPM, MTHFD1L, P4HB, HNRNPDL, CELF1, LSM14A,
SRSF1, CDH1, RPL35, TRIM25, AP2A2, CCT7, EIF3M, RPS13, PUS7, YTHDF1, CPT1A, RBM22, GTPBP4, H1-0, MTHFD1, RPL21, MPHOSPH10, POLR1G, SRPRA, PARP1, SRSF6, RPL38, PRPF3, MRPS23, DECR2,
FUS, DRG1, TJP1, EIF3K, FN1, GPKOW, EIF4A1, DAP3, DDX6, H1-5, RBM19, SNRPB2, HNRNPK, SLC3A2, KPNA2, RBM14, SRSF11, HNRNPR, EIF3L, YTHDF2, EIF3G, TDRD5, MRM1, EIF3H, ILF3,
SERBP1, HSPA2, EIF3C, PECR, U2SURP, RTRAF, ASPH, MGME1, SMURF2, SEC23B, PRKCI, PKP3, RPL37
